Organism: Rattus norvegicus
Source: Gene Ontology annotations
Aspect: molecular function
Evidence codes: IEA electronic annotation; ISO sequence orthology

Genes annotated directly (1):
- Mfsd1 (major facilitator superfamily domain containing 1): enables, IEA; ISO

GO term: dipeptide uniporter activity
Catalysis of the transport of a dipeptide across a membrane; transport is independent of the movement of any other molecular species.
Identifier: GO:0160178
Parent terms: is a uniporter activity; is a dipeptide transmembrane transporter activity
